Organism: Nakaseomyces glabratus CBS 138
Source: Gene Ontology annotations
Aspect: molecular function
Evidence codes: IEA electronic annotation

Genes annotated directly (3):
- CAGL0A01045g: enables, IEA
- CAGL0I01342g: enables, IEA
- CAGL0L09108g: enables, IEA

Further genes annotated to more specific terms (34):
- CAGL0B02794g
- ACO2 (aconitate hydratase ACO2)
- CAGL0F00253g
- ADE2 (phosphoribosylaminoimidazole carboxylase ADE2)
- CAGL0C01595g
- CAGL0L09273g
- CAGL0M11484g
- CAGL0B03993g
- THI3 (branched-chain-2-oxoacid decarboxylase THI3)
- PDC5
- CAGL0L11748g
- CAGL0I08987g
- GLO1
- CAGL0F00979g
- NCE103 (carbonate dehydratase NCE103)
- CAGL0D00528g
- RIB3 (3,4-dihydroxy-2-butanone-4-phosphate synthase RIB3)
- CAGL0C03630g
- CAGL0H02585g
- CAGL0H01309g
- SPE2 (adenosylmethionine decarboxylase SPE2)
- CAGL0K03201g
- FBA1 (fructose-bisphosphate aldolase FBA1)
- CAGL0K06875g
- PDC1 (indolepyruvate decarboxylase 1)
- URA3 (orotidine-5'-phosphate decarboxylase)
- CAGL0H08371g
- CAGL0K10978g
- CAGL0E06380g
- CAGL0J10868g
- HEM2 (porphobilinogen synthase HEM2)
- HSP31 (HSP31)
- CAGL0J06820g
- PCK1 (phosphoenolpyruvate carboxykinase PCK1)

GO term: lyase activity
Catalysis of the cleavage of C-C, C-O, C-N and other bonds by other means than by hydrolysis or oxidation, or conversely adding a group to a double bond. They differ from other enzymes in that two substrates are involved in one reaction direction, but only one in the other direction. When acting on the single substrate, a molecule is eliminated and this generates either a new double bond or a new ring.
Identifier: GO:0016829
Parent terms: is a catalytic activity
Child terms with annotated genes: carbon-carbon lyase activity (16); carbon-oxygen lyase activity (13); carbon-nitrogen lyase activity (3); carbon-sulfur lyase activity (1); phosphorus-oxygen lyase activity (1); 3'-deoxyribose phosphate lyase activity (1)
